negative regulation of cell cycle switching, mitotic to meiotic cell cycle
Nakaseomyces glabratus CBS 138, Gene Ontology annotations

Any process that stops, prevents, or reduces the frequency, rate, or extent of mitotic to meiotic cell cycle switching, the process in which a cell switches cell cycle mode from mitotic to meiotic division.

Identifier: GO:0110045
Parent terms: is a negative regulation of cell cycle process; is a positive regulation of mitotic cell cycle; is a regulation of cell cycle switching, mitotic to meiotic cell cycle
Regulates: negatively regulates cell cycle switching, mitotic to meiotic cell cycle
Aspect: biological process
Evidence codes: IEA electronic annotation

Genes annotated directly (3):
- CAGL0H07535g: acts upstream of or within, IEA
- CAGL0F00495g: acts upstream of or within, IEA
- CAGL0I05390g: acts upstream of or within, IEA
